Transcription factor: TIGD4 (tigger transposable element derived 4)
Species: Homo sapiens
Database: ChEA3 tissue library, liver
Content: genes co-expressed with the factor in samples of this tissue

Co-expressed genes (300):
RPS7, RP11-746P2.3, UGGT1, CDC25C, VMA21, ZSWIM3, AC090954.5, AF003529.2, RP11-59O2.1, AC125238.3, RP3-437C15.1, RPS4XP23, RP11-639F1.2, LHX1, MRPL30, AC008914.1, RP1-52J10.9, RANP4, ALDH7A1P4, DCAF12L2, MND1, XXBAC-B562F10.12, HNRNPA3P3, ERCC6L, RP13-685P2.7,
FATE1, RP11-397A15.4, SAMD7, RP11-160N1.11, RP5-1068H6.1, CYP4F33P, MKS1, RPL27A, WDCP, TEX44, CPSF3, HSPB1P1, FANCG, CCT3, RP1-203P18.1, PM20D2, FANCE, OLA1, RP11-491H9.4, CTC-512J14.1, RPL27AP, LA16C-360H6.2, PPP1R8, TTK, RCC1,
MRPL40P1, AUNIP, RP11-40C6.2, HTATSF1, KRT74, CHRND, LCE3A, TARBP1, OR6B1, RP1-159A19.3, OR13Z2P, AL109927.1, CFAP73, MSH2, VTI1BP3, RP11-569G9.7, MESTP4, RP11-96L14.8, RP11-583F2.6, CPA1, DNA2, RPS4XP11, RPL6P5, U82670.9, TEKT2,
GAPDHP22, RPS20P4, SSB, SUZ12, AC010468.1, KPRP, VN1R91P, ABCD1P2, ATP6V1G1P3, TFAM, WDHD1, SHLD3, TRIB2, CDC7, PRPSAP2, RPL23AP6, RPS3A, RP11-90D4.4, RBL1, DLX1, COL6A4P1, PPP1CC, TBC1D28, PLD2, AC097533.1,
MEX3A, CH17-39B16.2, RSL24D1P3, PRPF40A, MTND1P28, TSLIG3B, IGLVIVOR22-1, RPL39P3, CCT4, KLHL23, PDCL, IQCB1, RPL6, AC005251.3, RP11-58H15.3, RPL35AP, BLM, DCDC2C, AC068134.10, RPL7A, MGME1, STMN1, DNAJC8, RPL23AP67, GAS2L3,
EEF1E1P1, PHF6, RPL12, AC005682.6, LMNB1, CDK1, FKBPL, LRPPRC, CEP85, ENPP3, PELP1, TSN, EED, AC066692.3, VPS33A, EIPR1, NDC1, NPM1, CIT, MCM8, PPM1H, AC004381.6, CDC25A, BTN2A3P, XPO1,
RPS3AP1, SCML2, C5orf34, VWA5B2, CACNB4, DTL, ACTR5, AC017079.4, RPL12P26, UTP14A, RP11-1166P10.1, GTF2E1, CSE1L, MITD1, CSTF2T, NUCLEOLIN, RHBG, PNMA3, INTS2, DHX8, CCT6A, RADX, SNRNP40, ANAPC7, NPM3,
AC016700.6, RP1-125I3.4, ZNF695, MTMR1, FANCB, RPL18AP3, GPR119, NONO, RP11-281O15.7, HSF2, FZD10, RP11-255I10.1, SLC30A3, TOPBP1, EXO1, RP11-467L13.4, QARS, BRD7, ZWINT, RP11-564D11.3, KDM1A, PHYHIPL, GLMN, CDT1, GMPS,
RPSA, SLC9A6, ACP1, RAN, RP11-724O16.1, HS6ST1, TAF4B, RPL14, CYCSP51, RPS4X, RPL4, SAPCD1, ARHGAP11A, RPS6, TSR1, ZNF887P, NUP93, FANCI, RFWD3, ZNF449, LIN9, AL365181.1, PGBD1, CENPF, ERI1,
EIF3E, ZWILCH, NCBP1, WDR38, CENPH, PSMC3IP, RFC5, UBA2, RP3-417G15.1, FBXO45, RAD54L, TICRR, SPDL1, CCDC34, GINS2, SAGE2P, RRM1, CCDC6, RP11-381E24.1, NIP7, STIL, PTBP3, DKK1, ARL5A, CYCSP10,
EIF4B, TRMT6, HDGF, HFM1, HMGN1, CDC23, CENPO, PPEF1, CSN2, RPS3, SSR4P1, SRSF1, GLRXP1, APTX, GART, SF3B3, ACRV1, SERBP1, ANAPC1, RAD51, COX17P1, SYNGR4, AC018641.7, TTF2, NCAPD2,
KRR1P1, DBF4, RPS23P8, CPAP, DHX9, EPRS1, ORC1, POLA1, NUP43, PANK2, SSRP1, IPO7, CIP2A, SKA3, RFC4, RPLP0, CDCA2, LRR1, TEX10, RP11-428P16.2, XRCC5, DPY19L2, MTMR8, PLCG1, RPS3AP44
